Curated Gene Ontology annotations of one organism
Evidence codes: ISS sequence or structural similarity

mitochondrial inner membrane (cellular component, GO:0005743)
- mt-cyb (Cytochrome b): located in, ISS

Organism: Carcharhinus plumbeus
